# hepatocyte proliferation (GO:0072574)

Organism: Homo sapiens
Source: miEAA, GO Annotations indirect mature

microRNAs (93):
hsa-miR-4713-3p hsa-miR-4429 hsa-miR-203a-3p hsa-miR-423-5p hsa-miR-4654 hsa-miR-6756-5p hsa-miR-513c-5p hsa-miR-4509 hsa-miR-4516 hsa-miR-142-3p hsa-miR-320b hsa-miR-374a-3p hsa-miR-98-5p hsa-miR-769-3p hsa-miR-1-3p hsa-miR-21-5p hsa-miR-22-5p hsa-miR-5192 hsa-miR-373-5p hsa-miR-6760-5p hsa-miR-4733-5p hsa-miR-6743-5p hsa-miR-382-3p hsa-miR-9-5p hsa-miR-6502-5p
hsa-miR-335-5p hsa-miR-5703 hsa-miR-320a-3p hsa-miR-371a-5p hsa-miR-107 hsa-let-7f-5p hsa-miR-561-3p hsa-miR-520f-5p hsa-miR-2467-3p hsa-miR-451a hsa-miR-371b-5p hsa-miR-365a-3p hsa-miR-616-5p hsa-miR-486-3p hsa-miR-3184-5p hsa-miR-6130 hsa-miR-320d hsa-miR-421 hsa-miR-548n hsa-miR-514b-5p hsa-miR-548az-5p hsa-miR-185-5p hsa-miR-663a hsa-miR-146a-5p hsa-miR-6133
hsa-miR-372-5p hsa-miR-124-3p hsa-miR-155-5p hsa-miR-2116-5p hsa-miR-1301-5p hsa-miR-186-3p hsa-miR-450b-3p hsa-miR-3116 hsa-miR-4434 hsa-miR-106a-5p hsa-miR-4255 hsa-miR-320c hsa-miR-4254 hsa-miR-6129 hsa-miR-136-5p hsa-miR-4510 hsa-miR-6766-5p hsa-miR-374a-5p hsa-miR-149-5p hsa-miR-125b-5p hsa-let-7c-5p hsa-miR-26a-5p hsa-miR-548t-5p hsa-miR-223-3p hsa-let-7a-5p
hsa-miR-4744 hsa-miR-146b-5p hsa-miR-6878-5p hsa-miR-191-5p hsa-miR-193b-3p hsa-miR-4306 hsa-miR-6873-5p hsa-miR-125a-3p hsa-miR-4644 hsa-miR-638 hsa-miR-4677-5p hsa-miR-4688 hsa-miR-3613-3p hsa-miR-6127 hsa-miR-34a-5p hsa-miR-6720-3p hsa-miR-4477a hsa-miR-4769-5p
